# positive regulation of viral entry into host cell

Organism: Mus musculus
Source: Gene Ontology annotations
Aspect: biological process
Evidence codes: IEA electronic annotation; ISO sequence orthology; ISS sequence or structural similarity

Any process that activates or increases the frequency, rate or extent of the introduction of viral entry into the host cell.

Genes annotated directly (2):
- Tmprss2 (transmembrane protease, serine 2): involved in, ISS; IEA; ISO
- Tmprss4 (transmembrane protease, serine 4): involved in, ISS; IEA; ISO

Genes annotated directly: involved in, ISO (5):
- Bsg (basigin)
- Cd4 (CD4 antigen)
- Cd74 (CD74 antigen (invariant polypeptide of major histocompatibility complex, class II antigen-associated))
- Trim11 (tripartite motif-containing 11)
- Trim38 (tripartite motif-containing 38)

Genes annotated directly: involved in, IEA; ISO (5):
Hmgb1, Furin, Smpd1, P4hb, Lgals1

Identifier: GO:0046598
Synonyms: positive regulation of viral penetration into host cell
Parent terms: is a regulation of viral entry into host cell; is a positive regulation by symbiont of entry into host; is a positive regulation of viral life cycle
Regulates: positively regulates symbiont entry into host cell
